ZSCAN32 (zinc finger and SCAN domain containing 32)
Homo sapiens, ChEA3 tissue library, pancreas

Content: genes co-expressed with the factor in samples of this tissue

Co-expressed genes (300):
ABRAXAS2, OBI1, NUFIP1, ALKBH1, ZNF45, GTF2E1, MRPS31P4, ASB7, SNW1, GTF2B, GTF2A1, ZNF174, DDX20, MED6, NFYB, ALKBH3, CDC73, MFAP1, DCUN1D1, PRPF38A, PPP2R3C, HSPA14, CLP1, ZNF14, TAF5L,
TTC4, ATF1, VTI1B, ZBTB49, ZNF143, METAP2, DDX59, ZNF140, C10orf88, ZNF17, ZNF613, ZBTB14, SENP1, GABPA, PRPF18, TXNL4B, BLOC1S5, FAM76B, MINDY3, ZFP1, AP4E1, GORAB, ARL14EP, TGDS, ARMC8,
TMLHE, ZNF879, DNAJC8, STAM, ZSCAN12, MBLAC2, BUD13, ATE1, RPL5, VCPKMT, EIF2B1, RP4-756H11.5, ZNF416, VAMP3, MSL2, KBTBD8, BBS12, LIN54, TENT4B, ZKSCAN4, MAP3K7, PUS3, SIRAL1, OXNAD1, TSEN15,
MIPEPP3, RPL23AP53, ABI1, ZNF350, NACA, ARL13B, EXOSC9, WDR20, KATNA1, PALB2, STX6, ZCCHC17, CDC14A, PIH1D2, NKAPD1, WDCP, ZNF510, BTBD10, EED, UBR7, PSMC1, TIGD7, PPP1R8, RPL22, TAF1A,
ZNF180, MTM1, COP1, VIPAS39, SRR, GLOD4, DCLRE1B, RP11-113D6.10, QRSL1, TMEM170B, KBTBD2, BBS10, TAF5, TRMT6, CENPS-CORT, DDX19B, RP11-717K11.2, MAP2K5, ALKBH8, SPAST, NRBF2, SETD3, CDADC1, ZSCAN16, RP11-244H3.4,
DAP3, BZW1P2, RPL6, C5orf22, ARV1, AL022067.1, POLE3, NUP54, GID4, IK, RWDD3, TBCE, VRK1, C3orf38, CSTF2T, ADO, THAP12, RAG1, TTC41P, KICS2, TRIT1, BRMS1L, METTL18, ARPC3, RPAP3,
INTS12, RBM18, TIGD6, CUTC, NSUN3, IFT52, XPO4, CUL2, LRIF1, TTC1, POLR3C, AC010547.9, RP11-27I1.4, PIGCP1, SAXO6, LRRC8B, PSPC1, ZFP69B, EIF4E2, CUL1, MYCBP, FGFR1OP2, ZNF184, RAD18, HERPUD2,
TTC13, RP11-50E11.2, C1orf74, MOB1A, POLR2M, RP11-453E17.3, SNX2, SPMIP4, BRAP, TSNAX, DNAJA2, MTRF1L, SAMTOR, KPNA3, STAG1, IFT56, UCHL5, CNOT6L, UBE2G1, GIN1, TMEM186, ZNF615, TRIP4, TRAPPC6B, SAP30L,
RAB8B, FASTKD5, VAMP7, FBXO4, SNAP29, TTC27, NRF1, PRMT9, MAK16, CEP120, RP2, MED21, GPR137B, CDC123, RPS6KB1, TBCEL, SNIP1, RAP2A, DERA, CSTF3, PWP1, ATG4C, CDK8, ZNF625-ZNF20, SOCS4,
RNF2, PHF7, TEX12, GTF2F2, SMYD3, SKIC8, TIPIN, ACADM, C2orf69, NGDN, CRNKL1, ZNF691, MTIF2, TRIAP1, LZIC, HMG20A, RSL24D1, TDP1, MTMR2, PDHX, AFG2B, ZNF792, MIOS, PARN, UBA3,
RNF38, IFTAP, LSM14A, STN1, OSBPL11, PIK3CA, ANKRD40, ZNF501, ZNF57, ZNF267, ZNF845, GDF9, METTL4, DIMT1, NIF3L1, CWC22, APTX, PARP16, DPP8, ZBTB6, RRAGC, ZNF30, RIOK1, DCK, ZBTB24,
SMARCE1, NUP50, ZNF227, ZNF256, HELQ, PARS2, IPMK, AP000275.65, MRPS31, UQCRC2, PPM1B, MRPS31P5, GPN1, HACL1, RLIG1, POLR1F, EIF2S1, ZNF2, KCTD9, PTP4A2, BCAS2, C11orf65, THAP9, POC5, DCLRE1A
